Organism: Homo sapiens
Source: ChEA3 tissue library, retina
Content: genes co-expressed with the factor in samples of this tissue

Co-expressed genes (300):
CEACAM20, RP11-684B20.1, C6, FASLG, SERPINA13P, CTLA4, TNFRSF13B, OR51P1P, RP11-65B23.3, AC005176.2, MTND1P22, TOPAZ1, ASB15, MTCO1P7, P2RY13, EIF3EP2, MTND1P26, PAX1, MTND2P8, NEFMP1, MTND5P8, MTND5P14, FAM166AP6, NF1P9, MTND1P8,
MTATP6P19, AC083899.1, OR2T34, OR11H12, VN1R33P, MTND2P25, CTD-2522B17.8, KIR2DS5, MTATP6P22, OR10T1P, MTND6P7, AC016712.1, NOS3, RP11-97C18.1, KRTAP21-1, YWHAQP5, OR51Q1, TAF1L, OR4F13P, RP11-44M6.3, KRT28, RP11-385D13.1, CA6, FAM9A, HNRNPA3P1,
OR1J4, NHSL2, DEFB128, CFHR3, MTND4P25, LRTM3, ADCY4, FAM153B, MTND4LP24, DUX4, OR11K1P, ERG, CTD-2325A15.3, IL2RG, WDR87, IQCJ, MUCL3, MTCYBP22, MTND4P34, ZNF90P3, FER1L6, CLUHP4, UGT2B15, HMGB1P17, GPR4,
ARL17A, ITIH6, MTATP6P4, RP11-813B8.1, SLC17A4, OR6M1, HLA-DPA1, KRTAP5-11, OR4H6P, MTCO2P12, RP11-208P4.1, MTND3P9, RP11-91J3.1, SLC5A8, ERVV-2, SCGB2B2, NLRP11, TRIM77, HLA-F, RP11-693N9.2, OCM2, CD40LG, TAL1, HLA-DMA, AC093166.3,
TMPRSS11BNL, SLC25A51P3, SLC9B1P3, SIRPG, MCTP2, RP11-810K23.10, MEFV, AP000705.8, SPATA21, ATP13A5, AL049794.1, ACTG1P17, MS4A8, TPO, FRG2, ANKRD20A3P, PRKCH, DNAJB8, HLA-DQB1, PKHD1L1, COL6A4P1, AC013399.3, C1orf167, RERGL, TYROBP,
MTATP8P1, ITGAD, ADAM29, RP11-353N4.5, RP11-451G4.2, CCT6B, FAM124B, RAG1, AC079248.1, ST13P12, ANKRD66, MTND2P6, SPDYE22P, C10orf53, SIGLEC10, AC073072.6, OR1AB1P, GYPE, CTD-2613O8.1, PRUNE1P1, RP11-44F14.1, IL36B, OR11A1, ANKEF1, AC091493.1,
GRAP2, BAGE2, SLC5A1, HAMP, MTRNR2L7, OR4C1P, AC068279.3, PATL2, RGSL1, ARHGAP42P4, MTCO3P13, INTS4P1, ANKS4B, SLC44A3-AS1, TASL, MMP26, FAM180B, FCN1, FCGR2C, GLRA3, SLC36A2, ACKR2, DRC7, CCNYL2, P2RY6,
UGT1A1, KRT42P, OR6C64P, HLA-DQA2, SIRPB2, SIGLECL1, ZSWIM1, MTND6P17, RP11-492D6.3, CARM1LP, BTNL9, BEST3, ANKRD20A5P, CD1A, RP11-74M13.4, COL6A5, SYCP1, GPX6, R3HDM2P2, ATP5MGL, NBEAP1, MARK2P4, SLC2A14, HAL, ANKRD20A8P,
MYCT1, TIE1, CCL3, ICAM2, C5AR1, GLIPR1L2, ECSCR, MTCO3P7, ATP1B4, SMR3A, MMAA, STARD8, MTCYBP16, GIMAP6, RP3-499B10.3, AGBL1, RP11-147I3.1, MTND1P3, RGS13, KCNE1, IFI27, NUCLEOLINP2, TAC4, TMEM52B, CDHR3,
TMPRSS13, ATAD3C, BP-21201H5.1, COX6B2, WFDC11, OR10K2, LRRC77P, PLIN5, MACC1, SLITRK3, PRRG3, TRIM53BP, ACSM2B, BMP10, RPL3L, RPL21P135, OR1J2, SWSAP1, AL596220.1, FPGT-TNNI3K, SLC38A6, LECT2, PON3, BTNL8, DNAJB7,
DAPK2, POU2AF1, ROCK1P1, TRGV8, CCL5, ATP10B, OR1C1, LRRC25, HERC2P8, CAPSL, HERC2P5, SRARP, MTCO3P31, DYNAP, REXO1L1P, MDH1B, CTD-2521M24.4, HLA-DRB1, CFP, USP17L9P, OR51F3P, LY6G5C, CCDC162P, ZNF665, MRPS17P1,
NR5A2, ARHGAP30, ANKRD20A4P, SLC28A2, SHE, MTND5P3, PDLIM1P3, ADH4, ACR, AC079753.4, MTND6P3, AXDND1, POTEC, RP11-61D1.3, CDK4P1, SLC9A4, TAT, ACSM5P1, OR7A5, AL356289.1, HLA-DRA, ANKLE1, KLRK1, C16orf54, RP4-701O16.5

Transcription factor: MYRFL (myelin regulatory factor like)
